Organism: Homo sapiens
Source: Enrichr library GeDiPNet 2023
Set type: genes associated with a disease
Resource: http://gedipnet.bicnirrh.res.in/

Genes (19):
- CRELD1 (CRELD disulfide isomerase 1)
- ACVR2B (activin A receptor type 2B)
- DNAH5 (dynein axonemal heavy chain 5)
- PKD1L1 (polycystin 1 like 1, transient receptor potential channel interacting)
- CRIPTO (cripto, EGF-CFC family member)
- GATA6 (GATA binding protein 6)
- LEFTY2 (left-right determination factor 2)
- SHROOM3 (shroom family member 3)
- ZIC3 (Zic family zinc finger 3)
- DNAH9 (dynein axonemal heavy chain 9)
- LZTFL1 (leucine zipper transcription factor like 1)
- CFAP53 (cilia and flagella associated protein 53)
- MMP21 (matrix metallopeptidase 21)
- BCL9L (BCL9 like)
- NODAL (nodal growth differentiation factor)
- CFC1 (cryptic, EGF-CFC family member 1)
- NR2F2 (nuclear receptor subfamily 2 group F member 2)
- GDF1 (growth differentiation factor 1)
- GATA4 (GATA binding protein 4)

Gene set: Situs Ambiguus
